Organism: Caenorhabditis elegans
Source: Alliance of Genome Resources disease annotations
Further genes annotated only to more specific terms: 376
Evidence codes: IEA electronic annotation

Associated genes (3):
- ccm-3 (Programmed cell death protein 10 homolog): marker via orthology, IEA based on PDCD10 (Hsa)
- cua-1 (P-type Cu(+) transporter): implicated via orthology, IEA based on Atp7b (Rno)
- let-60 (Ras protein let-60): marker via orthology, IEA based on NRAS (Hsa) | implicated via orthology, IEA based on Hras (Rno)

Disease: liver carcinoma
A liver cancer that has material basis in epithelial cells.
Identifier: DOID:686
Parent terms: is a carcinoma; is a liver cancer
Child terms with annotated genes: hepatocellular carcinoma (378)
